Compound: PD227064
Species: Homo sapiens
Database: Probes & Drugs

Targets (8):
- AMPC: biochemical pActivity 4.55
- FBXO3 (F-box protein 3): biochemical pActivity 4.8
- MAPT (microtubule associated protein tau): biochemical pActivity 4.75
- NPC1 (NPC intracellular cholesterol transporter 1): biochemical pActivity 6.2
- PHKA2 (phosphorylase kinase regulatory subunit alpha 2): biochemical pActivity 4.65
- RAB9A (RAB9A, member RAS oncogene family): biochemical pActivity 6.25
- RORC (RAR related orphan receptor C): biochemical pActivity 4.45
- SMN1 (survival of motor neuron 1, telomeric): biochemical pActivity 5.1
